# regulation of centriole-centriole cohesion

Organism: Sus scrofa
Source: Gene Ontology annotations
Aspect: biological process
Evidence codes: IEA electronic annotation

Any process that modulates the extent to which the two centrioles within a centrosome remain tightly paired; may be mediated by the assembly and disassembly of a proteinaceous linker.

Genes annotated directly (2):
- CEP250 (centrosomal protein 250): involved in, IEA
- CTNNB1 (catenin beta 1): involved in, IEA

Further genes annotated to more specific terms (1):
- NEK2 (NIMA related kinase 2)

Identifier: GO:0030997
Parent terms: is a regulation of cell cycle process; part of centrosome cycle
Regulates: regulates centriole-centriole cohesion
Child terms with annotated genes: negative regulation of centriole-centriole cohesion (1)
